Organism: Caenorhabditis elegans
Source: WormBase anatomy annotations

Genes expressed here (6):
- hcp-3 (Histone H3-like centromeric protein hcp-3): uncertain, WBPaper00005281
- elt-6 (Transcription factor elt-6): WBPaper00004833
- pes-1 (Forkhead box protein pes-1): WBPaper00001926
- egl-18 (Putative transcription factor egl-18): WBPaper00004833
- hlh-2 (Helix-loop-helix protein hlh-2): WBPaper00002826
- ten-1 (EGF-like domain-containing protein;Teneurin-1;Tox-GHH domain-containing protein): WBPaper00025239

Genes expressed here: WBPaper00040986 (25):
alr-1, swsn-7, lin-13, skr-8, glp-1, sdc-2, tbx-11, lsy-27, cnd-1, tlp-1, mep-1, attf-2, hsp-3, mml-1, F16B12.6, aptf-4, B0310.2, ZK185.1, moe-3, egl-27, hlh-26, die-1, isw-1, fkh-4, nhr-25

Structure: ABplaaap
embryonic cell
Identifier: WBbt:0006478
Parent terms: is a embryonic cell
